Organism: Homo sapiens
Source: singleCellBase
Tissue: Thymus

Markers, PMID 31604687 (4):
C1QA, C1QC, CD14, CLEC10A

Markers, PMID 32079746 (20):
- A2M (alpha-2-macroglobulin)
- AGR2 (anterior gradient 2, protein disulphide isomerase family member)
- AIF1 (allograft inflammatory factor 1)
- APOC1 (apolipoprotein C1)
- APOE (apolipoprotein E)
- C1QA (complement C1q A chain)
- C1QB (complement C1q B chain)
- C1QC (complement C1q C chain)
- DAB2 (DAB adaptor protein 2)
- F13A1 (coagulation factor XIII A chain)
- FOLR2 (folate receptor beta)
- LGMN (legumain)
- MAF (MAF bZIP transcription factor)
- MS4A6A (membrane spanning 4-domains A6A)
- MS4A7 (membrane spanning 4-domains A7)
- RNASE1 (ribonuclease A family member 1, pancreatic)
- SELENOP (selenoprotein P)
- SLC40A1 (solute carrier family 40 member 1)
- STAB1 (stabilin 1)
- TIMD4 (T cell immunoglobulin and mucin domain containing 4)

Cell type: Macrophages, Thymus
Papers: Single-Cell RNA Sequencing Resolves Spatiotemporal Development of Pre-thymic Lymphoid Progenitors and Thymus Organogenesis in Human Embryos | A cell atlas of Human thymic development defines T cell repertoire formation
